Gene list: transformed cell apoptotic process
Species: Homo sapiens
Database: Harmonizome dataset GO Biological Process Annotations 2015
Description: Any apoptotic process in a transformed cell, a cell that has undergone changes manifested by escape from control mechanisms, increased growth potential, alterations in the cell surface, karyotypic abnormalities, morphological and biochemical deviations from the norm. (Gene Ontology, GO_0006927)
Link: http://amigo.geneontology.org/amigo/term/GO:0006927
Set type: biological process

Genes (7):
- DAB2IP (DAB2 interacting protein)
- BAX (BCL2 associated X, apoptosis regulator)
- FAM162A (family with sequence similarity 162 member A)
- PLK5 (polo like kinase 5 (inactive))
- RHOB (ras homolog family member B)
- FAS (Fas cell surface death receptor)
- TNF (tumor necrosis factor)
